Organism: Homo sapiens
Source: Enrichr library Orphanet Augmented 2021
Set type: genes associated with a disease
Resource: http://www.orphadata.org/

Genes (101):
- EIF5A (eukaryotic translation initiation factor 5A)
- GEMIN4 (gem nuclear organelle associated protein 4)
- GNL3 (G protein nucleolar 3)
- LYAR (Ly1 antibody reactive)
- PTBP1 (polypyrimidine tract binding protein 1)
- TFB2M (transcription factor B2, mitochondrial)
- ASF1B (anti-silencing function 1B histone chaperone)
- NSUN2 (NOP2/Sun RNA methyltransferase 2)
- SLC35F2 (solute carrier family 35 member F2)
- NOB1 (NIN1 (RPN12) binding protein 1 homolog)
- NOP14 (NOP14 nucleolar protein)
- TRIB3 (tribbles pseudokinase 3)
- CCT5 (chaperonin containing TCP1 subunit 5)
- APEX2 (apurinic/apyrimidinic endodeoxyribonuclease 2)
- NOLC1 (nucleolar and coiled-body phosphoprotein 1)
- RACK1 (receptor for activated C kinase 1)
- PFN1 (profilin 1)
- SNRPA (small nuclear ribonucleoprotein polypeptide A)
- NR2C2AP (nuclear receptor 2C2 associated protein)
- CDC45 (cell division cycle 45)
- PES1 (pescadillo ribosomal biogenesis factor 1)
- RPL12 (ribosomal protein L12)
- IPO4 (importin 4)
- TCF19 (transcription factor 19)
- DHX37 (DEAH-box helicase 37)
- YDJC (YdjC chitooligosaccharide deacetylase homolog)
- SNRPB (small nuclear ribonucleoprotein polypeptides B and B1)
- FBL (fibrillarin rRNA 2'-O-methyltransferase)
- EIF3D (eukaryotic translation initiation factor 3 subunit D)
- DDX31 (DEAD-box helicase 31)
- PABPC1 (poly(A) binding protein cytoplasmic 1)
- NXT1 (nuclear transport factor 2 like export factor 1)
- MYBL2 (MYB proto-oncogene like 2)
- ALKBH2 (alkB homolog 2, alpha-ketoglutarate dependent dioxygenase)
- BCL2L12 (BCL2 like 12)
- HDAC1 (histone deacetylase 1)
- WDR4 (WDR4 tRNA N7-guanosine methyltransferase non-catalytic subunit)
- RPL8 (ribosomal protein L8)
- KTI12 (KTI12 chromatin associated homolog)
- NOP2 (NOP2 nucleolar protein)
- WDR46 (WD repeat domain 46)
- PPAN (peter pan homolog)
- DPH2 (diphthamide biosynthesis 2)
- C19orf48P (chromosome 19 open reading frame 48, pseudogene)
- MCM3 (minichromosome maintenance complex component 3)
- DDX39A (DExD-box helicase 39A)
- CDK2 (cyclin dependent kinase 2)
- RRS1 (regulator of ribosome synthesis 1)
- RPS3 (ribosomal protein S3)
- RPS2 (ribosomal protein S2)
- RRP9 (ribosomal RNA processing 9, U3 small nucleolar RNA binding protein)
- SLC1A5 (solute carrier family 1 member 5)
- EIF3B (eukaryotic translation initiation factor 3 subunit B)
- AEN (apoptosis enhancing nuclease)
- FTSJ1 (FtsJ RNA 2'-O-methyltransferase 1)
- REEP4 (receptor accessory protein 4)
- HASPIN (histone H3 associated protein kinase)
- ALG3 (ALG3 alpha-1,3- mannosyltransferase)
- SHMT2 (serine hydroxymethyltransferase 2)
- THOC6 (THO complex subunit 6)
- PNP (purine nucleoside phosphorylase)
- PRICKLE3 (prickle planar cell polarity protein 3)
- NIP7 (nucleolar pre-rRNA processing protein NIP7)
- APRT (adenine phosphoribosyltransferase)
- PPRC1 (PPARG related coactivator 1)
- CDCA4 (cell division cycle associated 4)
- PA2G4 (proliferation-associated 2G4)
- MTFR2 (mitochondrial fission regulator 2)
- DDX21 (DExD-box helicase 21)
- NOP16 (NOP16 nucleolar protein)
- FASTKD4 (FASTK mitochondrial RNA regulator 4)
- MYC (MYC proto-oncogene, bHLH transcription factor)
- MARS2 (methionyl-tRNA synthetase 2, mitochondrial)
- LRR1 (leucine rich repeat protein 1)
- EXOSC5 (exosome component 5)
- ACTL6A (actin like 6A)
- POLR1B (RNA polymerase I subunit B)
- TWNK (twinkle mtDNA helicase)
- UTP14A (UTP14A small subunit processome component)
- EIF4A1 (eukaryotic translation initiation factor 4A1)
- CCDC86 (coiled-coil domain containing 86)
- C1QBP (complement C1q binding protein)
- TOP1MT (DNA topoisomerase I mitochondrial)
- RPS5 (ribosomal protein S5)
- POLD1 (DNA polymerase delta 1, catalytic subunit)
- MCM5 (minichromosome maintenance complex component 5)
- HNRNPF (heterogeneous nuclear ribonucleoprotein F)
- RPLP0 (ribosomal protein lateral stalk subunit P0)
- RCC1 (regulator of chromosome condensation 1)
- POLR1E (RNA polymerase I subunit E)
- NPM3 (nucleophosmin/nucleoplasmin 3)
- TUBA1C (tubulin alpha 1c)
- METTL1 (methyltransferase 1, tRNA methylguanosine)
- IMPDH2 (inosine monophosphate dehydrogenase 2)
- IFRD2 (interferon related developmental regulator 2)
- DKC1 (dyskerin pseudouridine synthase 1)
- EIF4EBP1 (eukaryotic translation initiation factor 4E binding protein 1)
- BYSL (bystin like)
- PHB2 (prohibitin 2)
- TK1 (thymidine kinase 1)
- CLIC1 (CLIC family member 1)

Set: Burkitt lymphoma ORPHA:543
